# H3K4me1_IMR90 (part 2 of 2)

Organism: Homo sapiens
Source: Harmonizome dataset Roadmap Epigenomics Histone Modification Site Profiles
Set type: histone modification site profile
Association: gene-histone modification site profile associations by modification of histone near gene in cell or tissue
Measurement: histone DNA-binding by ChIP-seq

Genes, continued:
C3AR1 DIS3L2 GADD45G SLC2A4RG SMAD5 FAM181B NPPC CYB561 VAX2 GPR173 OR2F2 SLC12A9 TLCD3A PALM TMEM248 COX6A2 CFLAR-AS1 TMEM106A LRP4 SERGEF BMP3 MIR3621 WNT3 TANK MIR152
INPP5A LINC00511 PALMD ADAMTS19 E2F4 MINPP1 BRINP2 FAIM SLF2 ALPK1 RHOBTB1 IGSF9 LRRC56 GPAT4 CFAP221 C1orf198 SNRNP25 IQGAP2 TMEM144 GNA14 PKP3 TUSC3 CACNA1D SPEF2 DIRC3
NPR1 NKAIN3 C4orf36 SCRT2 PXMP4 MRPL38 OSBPL8 PTPN9 ARC MAPK10 SSTR3 FGF19 LOC146513 FIGNL1 STMN1 HDAC9 GRIA2 CAV1 ARSL CHMP4C RELL2 TWIST2 FAM222A FAM241B TLR2
MRM1 CXCL5 MMP9 UBE2D4 NADK2 TNFSF10 RPUSD2 DLK2 TRAM1 TEDC1 UTP11 ICAM2 HPDL CXCR4 LOC100294362 C10orf53 ZNF239 ADCK5 ULK3 POMC ZNF653 RNF126P1 PHACTR2 GLS2 INHBC
SPAG8 PPP1R9A STARD10 DMKN NOC2L SLC16A10 RIN1 KCNQ5 ABHD14B CTNND1 NFATC4 PUM1 PASK MIR365A KRABD3 GAMT LRRC23 PEX10 LOC153684 PTPMT1 TCP11L2 MIR4497 MIR3917 ERVMER34-1 PRDX1
AIFM2 NXPH3 IL24 PKIG CHST6 DEPDC7 ALOX5 COXFA4L3 SNX9 ELK4 GNLY NRP2 HTR1B TLE5 CEP41 BTBD19 CAMK2N2 ENTPD1 COCH TEK HELZ2 TMEM219 TMEM86A DPYSL2 MOCS2
MIR3160-1 CLCN2 MIR23AHG CDK5 AK4 MRAS APOBEC3F LOC100288181 TMEM130 STEAP1 AVPR2 ZNF74 PRUNE2 ZDHHC13 PHLPP1 NME6 DHX29 MCTP2 ZNF620 GGT5 DPP7 GDF7 LYPLA2 ZNF236 FBN1
TROAP ZFP90 CABLES1 DMC1 ZNF37A DUOX1 LCMT1 ZMYM5 GABRA5 ZNHIT1 ABCA3 ZNF396 RFT1 MEOX2 CLYBL CCNH SNRNP70 SLC25A13 JUP PDK4 NPEPL1 LRP11 IL4R VIM LAMTOR1
DERL3 CACTIN-AS1 TMEM263 TSACC SLC29A2 SPPL2A IDUA HERC5 ZNF853 PARP15 PPP3CC LONP2 SGMS2 NRG1 ZNF274 BANK1 MIR497HG LZTR1 MYO5A CFAP46 NDUFA13 SNORA72 PDE4B TRIM17 PARP8
PHOSPHO1 NME3 CYP27A1 GBP4 MIR1248 MLC1 APOL6 KIF5A NPHP3 NICOL1 ADRB3 CRYL1 SLC26A6 TM7SF2 CIMIP2C VDAC3 ADCY4 PLEKHM3 N4BP2L1 RBM5-AS1 ARHGEF16 NT5C3B LOC645434 DPY19L2 RNASET2
OSTM1 KATNB1 PYCR3 TIAM1 LIN7B SNORD35A EMP3 CD96 S100A11 KIF1A DDX1 MACROH2A1 MT3 LOC285626 MIR4279 DNAAF2 UBL7 TUFM PDIA5 NUDT16L2P LHX4 SBK2 DTD2 MFSD1 SAMD10
HMG20B TRIM25 CTSO PPARG LAMA2 IRX4 GBP2 ADAM22 NRP1 LVRN PTCHD4 AVPR1B PRR18 PLPPR1 ZNF180 TERF2 FRMD8 HMGN2 IGFBP2 FRAS1 WDR18 LY75-CD302 SLC50A1 RXFP4 TNIP2
CRABP2 AKR1B10 CELF6 SPATA13 DAPK2 SLC46A1 ADORA2B LHFPL3 DGCR6L P4HA3 ALS2CL GBX2 GPRC5B POU2AF3 PON3 PNMA2 AP1S1 CALB1 NMB MCTP1 CPNE2 CLEC2B LIF CCBE1 CIMIP2B
PRMT3 SCG3 ARAP3 TGIF2 ANKRD63 OTULINL SRP68 ESD DOC2A POLR3G C5orf15 SOCS7 ZNF518B SLC35F2 CTNS SNPH GRB10 CAMP MIR3150B ATP8A1 KIAA0753 SDHAF1 RUFY4 C16orf82 FAM201A
GSTM4 ZNF22-AS1 FMN1 NEURL2 ZNF696 CFAP45 RDH13 P2RX4 ZC3HAV1 TGFBRAP1 MDM4 TNFSF18 NKX6-1 TRA2A DAND5 NKAPL C5orf46 MAP1S ABHD6 TMEM220 PRORSD1P ARTN SLC4A2 RCC1L BMP8B
CNTLN DENND4B CD151 KCNK5 ZFP3 MBD1 NMBR HSPB8 KHK GMCL2 CSF2RB MFSD2B ODAPH CA8 SNORA71D PIGH MREG TNFRSF11A NNT AUH RCBTB1 PLCXD2 DNAH10 ADIPOR1 GPR101
VWA3A CCDC81 STAT5A ERGIC1 ACVRL1 PDGFRA CLSTN3 PSG10P LPIN1 GNAI1 PIR AIF1L DNALI1 SLC25A26 CFAP91 LYN NOL4 PDE3B PODNL1 SNX32 TNFAIP6 DNPH1 BCO2 STMN3 PGM2
PPFIA3 SERPIND1 ABCA13 RASGRF2 MIR31HG CEBPA SNORD114-31 RERG MMRN2 ESAM KLHL11 IL11 CHMP2A DDIT4L MNX1 B3GLCT CDK16 ZDHHC1 SFXN5 ENHO SNORD45B TOPBP1 TMEM177 CA7 ABI3
ITPR2 SEMA5B RHBDL2 RPS7 PTPN14 SGSM3 SNORD114-21 LHFPL2 THBS3 GPR83 IRX5 C18orf63 CSKMT ATP6V1C2 SLC19A3 HGD C17orf100 GRB14 HSPA4L MRPL55 NUDT16L1 ERICH4 C5orf52 PLCXD3 SP140L
GEMIN7 LBX2 CWC25 CH25H POPDC1-AS1 BICRAL DPY19L2P2 TRAP1 GAPVD1 RPP25L ELL2 TAX1BP1 MIR3129 LYSMD4 MAP3K2 ITGAX QARS METTL1 DENND11 PCSK4 SLC35F1 MDFIC LGR5 SND1-IT1 CNTFR
CGNL1 MT1A ARHGAP20 H3C10 CCSER1 MIR193A LINC02897 CFAP95 TEX30 MELTF-AS1 TSPAN2 ULBP1 MMP1 MAFB HELB IMPA2 ZNF252P-AS1 ABCA5 H1-0 ZNF334 LINC02901 LRFN2 PPM1F SEPTIN7P9 MERTK
MIR150 KCTD6 FAM120A2P INTS15 KDR RBM24 RBM6 FER1L5 GUCY2EP NCMAP LINC02694 RUNDC3A E2F1 ATCAY NEK8 SLC35E4 NEK10 ACOT4 IL17RB GDF5 BCAN MT1DP ABHD14A MIR19B1 DHTKD1
PLEKHH2 GTSE1-DT RABEP2 CDIN1 FGF10 CCDC34 MORC2-AS1 HDDC2 PGAP4 LGALS8 DDA1 PRELID3B SETX EXO5 FOXH1 STIM1 PRRC2B HSBP1L1 DUOXA1 SPA17 SNAP25 REM2 ZNF600 KIF6 H4C2
COL25A1 DNAAF11 RIC3 PKD1L1-AS1 LOC286190 CYP2S1 ITIH5 PARD6B RBPMS2 TXNDC17 PEX19 PXK MARCHF3 ADRB1 MIR134 XTBD1 TMEM37 SPOUT1 KIAA0040 RHBDD1 INSR CCDC71 NEK9 RNF32-DT ZNF701
EBI3 CDC42 TERC KCTD11 SPOCK2 ZNF721 WDR93 RBBP7 TAF10 EZR GPR78 MIR4281 HAUS5 CYP2U1 ERICH5 MAP3K9 RTL1 ATP1A1 PLIN2 TMEM229B MIR4435-1 GLDN RNF175 POM121L2 POGZ
TENM2 PRKCE ELOVL3 PIK3AP1 ADORA3 NME9 PXYLP1 ZNF382 FBXO27 EMBP1 KLHL3 KCNS2 CFAP144 HEXD PLA2G5 HOXA13 LOC440461 LOC375196 HECW1 TUBGCP4 KRTAP4-6 DIAPH1 EXOC2 EEF1A2 CADPS2
MIR4530 SNORA37 GABARAPL2 ZKSCAN5 SCARNA20 SLC39A2 SELENON SNORA51 MIR27A ATP6V0D1 ALG6 MIR3200 WDR33 GREM1 ST8SIA1 CCDC122 ZNF546 GRIA1 PLEKHG6 DUSP23 ZNF285 TSSK3 FAM124A KCNS1 FAP
OBSL1 PARP10 TBC1D20 PVALEF UQCC1 TYSND1 RWDD2B DBNDD1 TMEM14A WFIKKN2 PARVA GDPD5 IL2RB CMYA5 TMED1 SLCO4A1 PLA2R1 PELI1 AS3MT TIMM50 CD74 RAB27B ISLR2 PEX5 METTL2B
GPX3 ARMH4 LOC100288974 LLGL2 NRN1 ARSB BTRC CAAP1 KCNS3 PLCE1 EOMES POLE4 SLC22A17 TNFRSF12A LDLRAP1 LATS2 UNK TSSK6 IRF5 AIRE COL23A1 DLL1 MIR4678 IGSF11 FETUB
CFAP53 METTL25B RUSC2 H2AC21 ARHGEF6 ME3 MIR623 FLVCR2 ANGPTL6 XPA MIR668 SUSD1 STARD8 RARRES1 FBXL21P CPAMD8 CIMIP6 GRM2 CLPTM1 SYTL2 CDS1 MYO18B CROCC HRH1 SNORD28
PAIP1 SRSF10 PET117 SUOX ZNF488 TBCB CLDN23 LINC00174 TRIM45 RIMKLA LINC00111 RELB CSDC2 PTCH2 CLMN ENTREP2 MIR4295 NAA80 ZG16B DAPK1 MIDEAS PGGHG ST3GAL6 KIF27 ZFP69
ALDOC MPDU1 CD44 MIR564 CNMD VAMP3 ALK ZNF445 WDR86 TMEM242 PLCB1 PPP1R16B MED23 CARMIL1 OR51T1 SORL1 TAF2 CXCL14 ARHGAP22 SCARNA12 GPRC5A CLN5 H2AC8 UGT1A1 ABCC10
ERG RAB11FIP4 MIR4653 ETV3 ILKAP NDUFV1 TMEM92 HTR7 IGF2R H2BP1 XKR8 ASB2 C19orf73 TNNT2 CFAP52 TEX19 L3MBTL1 RAB11FIP3 BTN1A1 CPE UQCC3 DDO SEPTIN3 RRP1B NEK6
HBM RIPOR3 PER3 P2RX5 LOC100271832 C16orf86 NISCH SCN5A PEAK3 MYOCD HSD17B14 LGI2 C4orf51 MIR661 PPP1R36 HSD11B2 WRN TRADD GRTP1 DMGDH ZNF32 TMEM132E FAM90A1 MEGF10 CDKL4
FRZB NFKBIZ IFI44L RIGI GNAO1 DND1 TIGD2 AUTS2 WDR6 TRHDE ATP7B RGS14 SRP14 KLHL18 HSF2BP HCRTR2 CKLF-CMTM1 NTF3 HCG25 TMCC1 SHCBP1 RTL4 SNORD59B SHE SNORD88B
LOC100505658 KRTAP4-7 FLCN PSG5 KBTBD7 BOLA3-DT NPFFR1 CAMKK2 EPB41L4A TTC39A LOC100128361 TEN1 TRIP10 SARM1 ZMAT2 FAIM2 MOGAT1 BCRP3 MRPS5 C22orf15 TOMM20L ATPAF1 TMEM79 ZNF232 PLXDC2
GPR176 PLEKHH1 SLFN13 ADAM15 INPP5F CD109 SGSM1 SLC26A4 TIMCC NOG PECR IFT22 GCH1 TAGLN2 CD160 COG2 SLC43A2 PIP5K1B RING1 ASB16 NCF2 CRTAP FBXW5 RIPK3 RGCC
MYADM RALGPS2 UNC93B1 PODN COL15A1 C3orf80 SAMD15 CCSER2 KCNK15 TIMM13 JPH1 S100A16 MIR25 HRH3 STPG1 PLEKHN1 C1RL MAN2B1 CATIP PPARGC1A KANK1 CLK1 ZBTB24 MIR132 SF3A3
IFI6 TRPA1 SBSN LOC647323 DES LHX3 PIP4K2A AFF4 TBC1D32 EVA1C IFRD1 RBL2 LOC646626 ARHGAP6 MAP6 KCTD13 GPR68 SLC40A1 MAPK11 PRRG4 ATRNL1 COL21A1 NIT2 TLR1 NTRK3
VPS4A POFUT3 BOC PKD2L2 CCND1 SP5 MBLAC2 MIR3136 ZBED3 PF4V1 TAF1A RPL37A LOC100505666 ZNF20 ANKRD18DP PRR34 ARHGEF10L C2CD2L FAM184B UQCC2 NXPE3 ITGB4 PCDHGB1 CCDC136 ADH5
LOC374443 C12orf56 ELMO2 ANKRD1 CNN2 ZNF136 HILPDA PRSS22 TNFAIP3 WHRN AP3B2 STUM C1QTNF6 RUSC1-AS1 SLC66A1LP NLGN3 MATR3 ENPP2 ZNF438 GINS4 RTN1 NQO1 STARD13 ELL3 BMP8A
LARP1 ANKRD44 SORCS2 KCNT2 PIF1 RAB43 C1orf54 ORAI2 PIGK KY CCNI2 TSPAN10 RTP2 S100B CCDC126 PTGR1 GALE TSPAN11 TMOD2 PCGF2 AMBP FASLG SLC6A20 WDR83OS IL21R
ZBTB18 SFXN3 ACOT11 CD81 ATXN7L2 TPRKB P2RX5-TAX1BP3 PTGDR2 SYTL1 NEFM ALOX12 CPNE3 MIS18BP1 C2CD4B RUNDC3B C18orf32 TSPAN17 SNORD34 CCN3 CCDC74A SLC35D1 ASCL1 MMP2 SETD7 MIR3178
TUBGCP3 GORASP2 RHPN1 RASL11B NEMP2 DMRT2 NICN1 APOA5 NME2 SUN2 ANKRD29 POP7 VLDLR TYMSOS RAB1B MAPRE3 SPECC1 XPNPEP2 FAM3D LMBR1L CLDN16 SCPEP1 PFN4 TRIM66 DENND5A
PLOD3 FAM50B TBCEL OXGR1 TSLP ASPHD1 MASP1 EID1 SYT2 TRIM44 MRPS10 ETNPPL PLEKHF1 SHISAL2A FOXA3 LOC285740 EREG TECPR1 CHRNB2 HAP1 SLMO2-ATP5E RPA2 BIK CHRDL2 PRADC1
POLR2A PNPLA4 LOC441242 VASH2 CST5 PNPLA7 HENMT1 SNORA71A GMPR SLC2A13 CXADR RTL5 MKI67 DTX3 DERA ABCD4 RHBG GNG12 LOC284648 RASGEF1C CDKL2 ENDOV C7orf57 MIR1293 MIR589
SHROOM4 GRK2 CYB561D1 LMNTD1 LOC643201 LHFPL5 SYCE2 CEP126 CCDC86 LTB4R STON1 CCDC42 ICE1 PDCD5 SNORD110 AMZ2 KREMEN1 CES4A MIR4519 KNDC1 SPATS1 LRRC15 NAPEPLD PRRT4 GLIPR2
SNORD21 WFDC3 TACO1 CASS4 SMAD2 CLMP ATP1A3 ZNF264 SLC35G2 HIGD1A MIR1182 NUP62 CYSTM1 LINC02817 GLB1L3 RIBC2 NSMCE4A CARMIL3 PDE1B SGPP1 CCRL2 ROR1 PIMREG MIR4646 SLC4A3
PCDH7 MANSC1 POC1A SEPTIN6 CCDC24 AIFM3 ITGB8 NQO2 STK33 FLJ16779 SLC26A2 SH3BGRL2 SLAMF9 RASGRP1 DRC1 AGXT2 ZNF883 ILDR2 TMEM71 GNRHR2 KLHL27 SPATA12 LINC01963 TSNARE1 TMEM42
FGFR1 IGFBP6 EFCAB12 C14orf39 MIR381 XPNPEP1 PWP2 STK26 NHSL3 BCO1 LOC100631378 MIR4645 TNK1 PLCXD1 LOC440028 PAK1 PLEKHJ1 ANKRD22 AGMAT AMBRA1 CASD1 MYG1 TDRKH TNFRSF17 FAM47E-STBD1
PLCG2 MEGF9 HCAR1 USE1 PIANP NABP1 SLC9A3-OT1 SAT2 PACSIN1 KIF17 APOBEC3B TXNL1 SECISBP2L ROBO2 GIGYF2 PCGF3 CNKSR2 SULT1A1 LYPD5 SFRP5 ESRP1 MIR212 MATN3 BEX2 KCNA7
CDK5R2 SLC15A1 ASXL3 RNPEP IL15 RFESD MIR573 TEAD2 KCNK13 SLC7A4 CTR9 APH1B TLR3 ZNF491 HAND2 FRMPD1 GLYATL1 STXBP2 PLXNA4 CLEC3B ARMC7 NUDT14 SLC16A6 TFRC RAD51C
DRP2 SLC44A3 COL4A4 CIAO2B GRM8 BRSK2 PDCD11 NLRX1 PTS MIR628 TASOR LMO7 SMG5 LOC283299 ZNF212 SLC15A3 KMT5C GPR135 CCN5 NKD1 RAB3C PCBP3 ELN GFRA3 MMP3
FTL CYTL1 FGF14-IT1 STEAP2 PEX2 ADPRH DOCK9 OVOL1 DYNLT2B PENK CMTM8 CCDC134 RAB15 RFFL MORC2 UNKL GFRA2 PHYHIPL VAT1L MID1IP1 DCTN3 CHKB PPFIBP1 COX14 ZNF783
RBM20 HLF TTLL3 RBP4 ZNF366 NEK5 SRI CHCHD6 CCNF NMNAT3 C2CD5 POLR2I TTLL9 MTUS1 RFX4 TBXT PCDHGA10 SLC25A4 LYL1 SEC14L4 DNM3 SNX29P1 ANKRD18B MIR3978 EFNB3
MKNK1 ZNF160 NUB1 RFLNA OR8D1 PRKAA2 PEX11G KPTN ADORA1 NUDT17 RFPL3 MIR30D SNORD38A KCNK2 FOXP2 TMT1A DUSP29 NMUR1 NKX1-2 TMT1B CCDC85B TMEFF2 MIR425 STAP2 ADCY1
MIR155HG EGOT OTUB1 UBA1 SCIN TXNDC8 SLFN12L MTA3 CIDEA LOC100126784 VAC14 ARHGAP26 WIF1 KCNJ5-AS1 LSAMP LINC00685 MTRF1 SPATA4 MGMT DNAH14 AKAIN1 SERPINA6 CYP1B1 SNORD87 ZNF284
MYOM2 FSD1 HYAL3 CCDC85A SLC16A9 INMT HHIP ACER2 CYBA CCDC170 ARHGAP27 PIGC SERF2 UBXN1 ALX1 APOBEC3D LCTL NOCT FAS-AS1 GPN2 TMEM98 USP11 RRN3P2 USP4 NOX5
MIR17 SAAL1 ELAPOR1 ASRGL1 KPNA5 HSD3B7 ADAP2 POLR2J4 GSDMC MIR1-1HG ANKRD13D CFAP58 AAAS SSH3 TTI1 STXBP5L ACAT1 TMEM176B SLC25A45 PRXL2C KLHDC9 WIPF1 MOS GAS2L2 GGACT
LOC100131347 ENPEP SPIRE2 ARFGEF3 VEGFD GPALPP1 GMPPA MOCOS CRIP3 SUSD4 HOXC8 NOP14 CTSV GRIK1 GRIK4 TEX55 SERPINA5 LITAF ART3 VRK2 HMOX1 FAM131A MIR16-2 NPPB SLC30A3
HSPB7 CATSPERT ZNF428 NUP58 XRCC1 DIRAS2 BDNF VWA8 NOD2 DLG1 BLTP3B ACOX2 PRKG2 HAND1 CHRNG E4F1 MIR485 WNT2 FUCA1 CLIC6 VPS29 DYSF RPS6KA1 CFAP44 LOC284798
SLC25A43 CCR10 LINC00313 EFNA1 ADAMTSL1 FEM1B NT5C1A GFPT2 ATP6V1B2 GRK3 PIGW INHBB LOC100506207 NPHP3-ACAD11 ADGRG3 B4GALT7 PIGB METTL26 SPAG17 C10orf71 TCF24 LRAT TMEM108 SVIL MAL2
RAB19 TSHZ1 COL14A1 SLC35G1 HOATZ PLD6 B4GALNT1 TMEM41B RAE1 URB1 RPS15 PRR19 PRKN SNORA63 ATOH1 EP400P1 KRT7 DHCR7 SPHK1 TUBA1C DRC2 ANXA3 MIR3145 LOC641367 CARINH
RNF32 ANGPTL4 TATDN2 NUAK2 CES2 ADAM8 CHMP6 ATP12A GPR75-ASB3 PPIF THY1 PPIB RIPOR1 RPS5 COL4A3 TAFA4 WDR90 CHGB TMCO4 TGIF1 NEFL D2HGDH FAM124B PRNP ERBB4
GALNT12 KRT40 FZD3 ISYNA1 MYLK3 TEF HS3ST3A1 DYNLT5 MYDGF MAF DNAH5 VMO1 WNK3 FBXL18 DPH1 CMTM3 RASEF GPR18 CXCL6 IFT38 IRF8 RGS2 NDUFB10 TMEM140 DEPDC5
DDX19B PON2 ERVFRD-1 MYO3B ZNF335 MIR125A ZBED10P ZNF483 ST6GALNAC3 GLUD1 ANXA9 SNORD100 HYOU1 MIR3935 TPI1 WNT7B CYRIB LUZP2 RANBP6 SETD6 SPEG NDUFAF3 ATRN GALNT10 GPHA2
MOB4 S100A12 LOC100506178 TLR5 HERPUD1 CA5B CR1L CHSY3 YBX2 IL7R FXYD5 PCDH19 CRISPLD1 SEMA6D MIR92B CREB5 RAD52 ACTBL2 PRECSIT SNORA65 ITSN2 ANKRD53 PHC1 SNTA1 ZER1
REEP2 ZNF788P THBD HES1 HMSD TRIP13 PRKRA KAT6A RDM1 VAV3 EMID1 GCNT2 CNPY1 PRELID2 GBGT1 TNFSF12-TNFSF13 ZBTB40 FRG1BP LIG4 SLC39A11 BCL7B FA2H ATP8B4 TSPYL3 CHRNA7
AMIGO1 PKMYT1 FYCO1 ART5 NRSN2 MTHFS APOD KLRD1 NIPAL1 MIR3185 MYPOP DEF8 G0S2 H3C8 KCNC1 LAMA3 NELFB LOC100507600 SMCR5 KCTD19 CYB5R1 NFX1 KIAA0319 RHPN2 LRRC8B
DYDC2 PDSS2 SSPN KIRREL2 EBF3 ZFPL1 SLC46A2 PDZD9 TUBB2B ASPHD2 SLC9A7P1 MINAR1 CNIH3 PIAS2 PCDHGC5 HES6 GPR150 MMP28 POR PCLAF C19orf38 RIMS1 GDI1 NDFIP1 CXCL2
KIF9 GEMIN4 ZP3 EEF1AKMT3 RNF207 ST6GALNAC4 ELOVL2 PPP1CA CERK TSPAN33 TRAIP SCNN1G CCDC144CP BIRC3 RPL26L1 TEC CPN2 CRLF3 SAYSD1 LYST STRBP SNORD1A LINC00102 DENND6B CD320
